fitness: increased
Nakaseomyces glabratus CBS 138, Candida Genome Database phenotype annotations

The ability of an organism to reproduce and to produce viable progeny.

Genes whose perturbation gives this phenotype (33):
- AXL2 (Axl2p): null, haploid, large-scale survey, doubling time of ≥2 SD above the average fitness PMID:24945925
- DAL81 (Dal81p): null, haploid, large-scale survey, doubling time of ≥2 SD above the average fitness PMID:24945925
- SPR1 (glucan 1,3-beta-glucosidase): null, haploid, large-scale survey, doubling time of ≥2 SD above the average fitness PMID:24945925
- IME1 (transcription factor IME1): null, haploid, large-scale survey, doubling time of ≥2 SD above the average fitness PMID:24945925
- ZAP1 (Zap1p): null, haploid, large-scale survey, doubling time of ≥2 SD above the average fitness PMID:24945925
- SNF4 (AMP-activated serine/threonine-protein kinase regulatory subunit SNF4): null, haploid, large-scale survey, doubling time of ≥2 SD above the average fitness PMID:24945925
- YRM1 (Yrm1p): null, haploid, large-scale survey, doubling time of ≥2 SD above the average fitness PMID:24945925
- SMP1 (Smp1p): null, haploid, large-scale survey, doubling time of ≥2 SD above the average fitness PMID:24945925
- FLO8 (FLO8): null, haploid, large-scale survey, doubling time of ≥2 SD above the average fitness PMID:24945925
- STE12B: null, haploid, large-scale survey, doubling time of ≥2 SD above the average fitness PMID:24945925
- GVI51_I00539 (uncharacterized protein): null, haploid, large-scale survey, doubling time of ≥2 SD above the average fitness PMID:24945925
- ECM3 (putative ATPase ECM3): null, haploid, large-scale survey, doubling time of ≥2 SD above the average fitness PMID:24945925
- YAP7 (bZIP transcription factor): null, haploid, large-scale survey, doubling time of ≥2 SD above the average fitness PMID:24945925
- MUP1: null, haploid, large-scale survey, doubling time of ≥2 SD above the average fitness PMID:24945925
- PLB3 (lysophospholipase): null, haploid, large-scale survey, doubling time of ≥2 SD above the average fitness PMID:24945925
- HAP2 (transcription activator HAP2): null, haploid, large-scale survey, doubling time of ≥2 SD above the average fitness PMID:24945925
- HOT1 (Hot1p): null, haploid, large-scale survey, doubling time of ≥2 SD above the average fitness PMID:24945925
- MSN4 (stress-responsive transcriptional activator MSN4): null, haploid, large-scale survey, doubling time of ≥2 SD above the average fitness PMID:24945925
- PDH1 (putative 2-methylcitrate dehydratase): null, haploid, large-scale survey, doubling time of ≥2 SD above the average fitness PMID:24945925
- RLM1 (Rlm1p): null, haploid, large-scale survey, doubling time of ≥2 SD above the average fitness PMID:24945925
- SPO7 (Nem1-Spo7 phosphatase regulatory subunit SPO7): null, haploid, large-scale survey, doubling time of ≥2 SD above the average fitness PMID:24945925
- SPO1 (putative carboxylic ester hydrolase): null, haploid, large-scale survey, doubling time of ≥2 SD above the average fitness PMID:24945925
- PDE2 (3',5'-cyclic-nucleotide phosphodiesterase PDE2): null, haploid, large-scale survey, doubling time of ≥2 SD above the average fitness PMID:24945925
- DID4 (ESCRT-III subunit protein DID4): null, haploid, large-scale survey, doubling time of ≥2 SD above the average fitness PMID:24945925
- TPK3 (cAMP-dependent protein kinase catalytic subunit TPK3): null, haploid, large-scale survey, doubling time of ≥2 SD above the average fitness PMID:24945925
- AFT2 (Aft2p): null, haploid, large-scale survey, doubling time of ≥2 SD above the average fitness PMID:24945925
- PHO84 (phosphate transporter PHO84): null, haploid, large-scale survey, doubling time of ≥2 SD above the average fitness PMID:24945925
- EFG1 (Efg1p): null, haploid, large-scale survey, doubling time of ≥2 SD above the average fitness PMID:24945925
- ERV41 (Erv41p): null, haploid, large-scale survey, doubling time of ≥2 SD above the average fitness PMID:24945925
- DAL82 (Dal82p): null, haploid, large-scale survey, doubling time of ≥2 SD above the average fitness PMID:24945925
- HMS1 (Hms1p): null, haploid, large-scale survey, doubling time of ≥2 SD above the average fitness PMID:24945925
- RTA1 (Rta1p): null, haploid, large-scale survey, doubling time of ≥2 SD above the average fitness PMID:24945925
- YAP3b (bZIP transcription factor): null, haploid, large-scale survey, doubling time of ≥2 SD above the average fitness PMID:24945925
